Relations of Homo sapiens SPATA31H1 in MSigDB transcription factor motif sets, through Pathway Commons

SPATA31H1 has its expression controlled by MECOM; MYOG; POU2F1; POU3F2; REPIN1.